Organism: Bos taurus
Source: Gene Ontology annotations
Aspect: molecular function
Evidence codes: IEA electronic annotation

Genes annotated directly: enables, IEA (18):
ADCY5 ADCY6 GUCY2F ADCY9 GUCY2D ADCY7 NPR2 GUCY1A2 GUCY1A1 ADCY3 ADCY4 NPR1 ADCY8 A0AAA9TPG3 ADCY2 GUCY2C ADCY1 GUCY1B1

Further genes annotated to more specific terms (8):
ADCY10, LOC280930, LOC282340, MOCS1, PPARG, RNASET2, TKFC, TSEN34

GO term: phosphorus-oxygen lyase activity
Catalysis of the cleavage of a phosphorus-oxygen bond by other means than by hydrolysis or oxidation, or conversely adding a group to a double bond.
Identifier: GO:0016849
Parent terms: is a lyase activity
Child terms with annotated genes: tRNA-intron lyase activity (2); adenylate cyclase activity (10); guanylate cyclase activity (9); ribonuclease A activity (2); ribonuclease T2 activity (1); FAD-AMP lyase (cyclizing) activity (1); cyclic pyranopterin monophosphate synthase activity (1)
